MYB119 binding targets
Arabidopsis thaliana, Plant Cistrome DAP-seq (O'Malley et al. 2016)

Family: MYB
Product: myb domain protein 119
GEO sample: GSM1925427
Assay: DAP-seq on PCR-amplified, unmethylated leaf genomic DNA
Peaks: 9278
Target rule: peak summit from 1,000 bp upstream to 200 bp downstream of the gene start

Genes with a peak near their start (3193):
2-Cys Prx B, 4CL3, A/N-InvD, AAC1, AAC2, AAE3, AAK6, AAO2, AAP6, ABC4, ABCB16, ABCB28, ABCB29, ABCB6, ABCE3, ABCF5, ABCG14, ABCG15, ABCG2, ABCG20, ABCG21, ABCG24, ABCG38, ABI1, ABI2,
ABI4, ACA10, ACA2, ACA7, ACA8, ACHT1, ACI1, ACL, ACLA-2, ACO3, ACR1, ACR3, ACR6, ACS, ACS10, ACT11, ACT12, ACX6, ADG1, ADK1, ADR1-L2, ADS1, ADT2, AGAL1, AGF2,
AGL30, AGL61, AGL62, AGL75, AGL87, AGL89, AGL94, AGL97, AGO1, AGP15, AGP17, AGP20, AGY1, AHG11, AHP1, AIG2L, AIL6, AKR4C8, AL4, ALA1, ALATS, ALDH3H1, ALDH3I1, ALE1, ALE2,
ALMT6, ALMT9, ALPHA-SNAP2, ALY1, AMT1;1, AMY1, ANL2, ANNAT3, ANNAT7, ANNAT8, AOC1, AOP1, APA1, APC2, APC6, APD1, APG9, APL, APL2, APO4, APTX, APX5, APX6, APY1, ARA12,
ARAC9, ARF11, ARF18, ARF1A1C, ARF6, ARF9, ARFA1F, ARLA1D, ARO1, ARP2, ARPC1A, ARR15, ASA1, ASA2, ASE2, ASY3, AT1G01225, AT1G01250, AT1G01260, AT1G01350, AT1G01453, AT1G01540, AT1G01710, AT1G01830, AT1G01890,
AT1G02305, AT1G02330, AT1G02380, AT1G02600, AT1G02610, AT1G02620, AT1G02650, AT1G02810, AT1G03440, AT1G03710, AT1G04030, AT1G04171, AT1G04230, AT1G04330, AT1G04380, AT1G04425, AT1G04570, AT1G04660, AT1G04680, AT1G04684, AT1G04850, AT1G04880, AT1G05170, AT1G05280, AT1G05370,
AT1G05410, AT1G05615, AT1G05660, AT1G05770, AT1G05780, AT1G05790, AT1G05960, AT1G06000, AT1G06002, AT1G06010, AT1G06050, AT1G06060, AT1G06148, AT1G06250, AT1G06270, AT1G06360, AT1G06630, AT1G06830, AT1G06925, AT1G06930, AT1G06960, AT1G07080, AT1G07190, AT1G07400, AT1G07473,
AT1G07476, AT1G07590, AT1G07750, AT1G07985, AT1G08170, AT1G08440, AT1G09160, AT1G09260, AT1G09590, AT1G09660, AT1G09880, AT1G09890, AT1G10090, AT1G10455, AT1G10490, AT1G10530, AT1G10650, AT1G10850, AT1G10865, AT1G11070, AT1G11175, AT1G11200, AT1G11340, AT1G11620, AT1G11670,
AT1G11730, AT1G11915, AT1G11925, AT1G12080, AT1G12244, AT1G12450, AT1G12510, AT1G12660, AT1G12665, AT1G12800, AT1G12805, AT1G13350, AT1G13570, AT1G13605, AT1G13608, AT1G13750, AT1G13780, AT1G13820, AT1G13830, AT1G13840, AT1G14220, AT1G14225, AT1G14230, AT1G14240, AT1G14250,
AT1G14260, AT1G14270, AT1G14570, AT1G14590, AT1G14940, AT1G15140, AT1G15150, AT1G15450, AT1G15530, AT1G15540, AT1G15610, AT1G15620, AT1G15630, AT1G15730, AT1G15740, AT1G15772, AT1G16000, AT1G16025, AT1G16040, AT1G16100, AT1G16170, AT1G16180, AT1G16510, AT1G16630, AT1G17490,
AT1G17510, AT1G18170, AT1G18210, AT1G18486, AT1G18490, AT1G18530, AT1G18550, AT1G18560, AT1G18610, AT1G18720, AT1G18760, AT1G18770, AT1G18773, AT1G18871, AT1G19110, AT1G19160, AT1G19170, AT1G19310, AT1G19320, AT1G19370, AT1G19690, AT1G19880, AT1G19900, AT1G20100, AT1G20320,
AT1G20530, AT1G20540, AT1G20670, AT1G20823, AT1G20880, AT1G21065, AT1G21320, AT1G21326, AT1G21722, AT1G22010, AT1G22110, AT1G22320, AT1G22540, AT1G22651, AT1G22730, AT1G23240, AT1G23330, AT1G23350, AT1G23410, AT1G23510, AT1G23520, AT1G23530, AT1G23640, AT1G23710, AT1G23890,
AT1G24330, AT1G24360, AT1G24650, AT1G25400, AT1G25460, AT1G25550, AT1G26160, AT1G26620, AT1G26660, AT1G26720, AT1G26790, AT1G26795, AT1G27040, AT1G27060, AT1G27120, AT1G27550, AT1G27690, AT1G28090, AT1G28310, AT1G28815, AT1G28860, AT1G28870, AT1G28880, AT1G29030, AT1G29080,
AT1G29270, AT1G29350, AT1G29430, AT1G29550, AT1G29785, AT1G29790, AT1G29800, AT1G30130, AT1G30350, AT1G30430, AT1G30690, AT1G30800, AT1G30814, AT1G31000, AT1G31270, AT1G31450, AT1G31772, AT1G31780, AT1G32415, AT1G32520, AT1G32570, AT1G32730, AT1G32860, AT1G33050, AT1G33600,
AT1G33820, AT1G33850, AT1G33900, AT1G33910, AT1G34030, AT1G34042, AT1G34110, AT1G34220, AT1G34575, AT1G34630, AT1G35210, AT1G35220, AT1G35255, AT1G35340, AT1G35350, AT1G35435, AT1G35510, AT1G35710, AT1G36280, AT1G36320, AT1G36510, AT1G37113, AT1G43000, AT1G43005, AT1G43330,
AT1G44120, AT1G44160, AT1G44542, AT1G44760, AT1G44770, AT1G44780, AT1G44790, AT1G45100, AT1G45248, AT1G45688, AT1G47310, AT1G47497, AT1G47570, AT1G47610, AT1G47820, AT1G47900, AT1G48010, AT1G48100, AT1G48550, AT1G48560, AT1G49260, AT1G49420, AT1G49560, AT1G49870, AT1G50000,
AT1G50340, AT1G50350, AT1G51035, AT1G51172, AT1G51340, AT1G51370, AT1G51440, AT1G51670, AT1G52130, AT1G52320, AT1G52415, AT1G52490, AT1G52695, AT1G52750, AT1G52810, AT1G52855, AT1G52860, AT1G52870, AT1G52910, AT1G53380, AT1G53640, AT1G53935, AT1G54020, AT1G54120, AT1G54240,
AT1G54410, AT1G54420, AT1G54530, AT1G54820, AT1G54920, AT1G54950, AT1G55175, AT1G55365, AT1G55550, AT1G55690, AT1G56130, AT1G56145, AT1G56165, AT1G56385, AT1G56520, AT1G57550, AT1G58590, AT1G58602, AT1G59850, AT1G59960, AT1G59970, AT1G60010, AT1G60300, AT1G60410, AT1G60770,
AT1G60970, AT1G61420, AT1G61475, AT1G61590, AT1G61730, AT1G61840, AT1G61890, AT1G62030, AT1G62070, AT1G62080, AT1G62225, AT1G62270, AT1G62350, AT1G62370, AT1G62420, AT1G62780, AT1G62981, AT1G63220, AT1G63300, AT1G63510, AT1G63520, AT1G63560, AT1G63820, AT1G63830, AT1G63850,
AT1G64150, AT1G64210, AT1G64260, AT1G64300, AT1G64360, AT1G64470, AT1G64583, AT1G64760, AT1G65370, AT1G65710, AT1G65920, AT1G66080, AT1G66090, AT1G66130, AT1G66180, AT1G66250, AT1G66420, AT1G66450, AT1G66510, AT1G66610, AT1G66690, AT1G66940, AT1G67035, AT1G67130, AT1G67310,
AT1G67340, AT1G67410, AT1G67530, AT1G67540, AT1G67570, AT1G67635, AT1G67820, AT1G67850, AT1G67890, AT1G68110, AT1G68400, AT1G68490, AT1G68526, AT1G68552, AT1G68580, AT1G68620, AT1G68810, AT1G68820, AT1G68872, AT1G68950, AT1G69000, AT1G69190, AT1G69350, AT1G69420, AT1G69485,
AT1G69800, AT1G69890, AT1G70000, AT1G70200, AT1G70209, AT1G70220, AT1G70480, AT1G70505, AT1G70570, AT1G70720, AT1G70750, AT1G70960, AT1G70990, AT1G71420, AT1G71430, AT1G71450, AT1G71490, AT1G71690, AT1G71870, AT1G72130, AT1G72140, AT1G72390, AT1G72510, AT1G72550, AT1G72600,
AT1G72645, AT1G72852, AT1G72855, AT1G73090, AT1G73600, AT1G73602, AT1G73655, AT1G73660, AT1G74070, AT1G74150, AT1G74205, AT1G74250, AT1G74300, AT1G74320, AT1G74360, AT1G74460, AT1G74470, AT1G74545, AT1G74610, AT1G74620, AT1G75140, AT1G75150, AT1G75160, AT1G75370, AT1G75580,
AT1G75600, AT1G75717, AT1G76110, AT1G76185, AT1G76250, AT1G76290, AT1G76350, AT1G76370, AT1G76520, AT1G76870, AT1G76880, AT1G76910, AT1G76994, AT1G77100, AT1G77280, AT1G77330, AT1G77420, AT1G77530, AT1G77580, AT1G77885, AT1G78470, AT1G78520, AT1G78760, AT1G78790, AT1G78850,
AT1G78915, AT1G78930, AT1G79150, AT1G79160, AT1G79510, AT1G79620, AT1G79720, AT1G79770, AT1G80130, AT1G80320, AT1G80360, AT1G80450, AT1G80530, AT1G80540, AT1G80745, AT1G80960, AT2G01023, AT2G01090, AT2G01330, AT2G01410, AT2G01680, AT2G01690, AT2G02023, AT2G02026, AT2G02060,
AT2G02510, AT2G02640, AT2G02720, AT2G02835, AT2G02840, AT2G03000, AT2G03130, AT2G03250, AT2G03270, AT2G04220, AT2G04300, AT2G04495, AT2G04800, AT2G04810, AT2G05160, AT2G05320, AT2G05330, AT2G05920, AT2G07020, AT2G07170, AT2G07180, AT2G07290, AT2G10950, AT2G11778, AT2G13542,
AT2G13665, AT2G14045, AT2G14110, AT2G14255, AT2G14378, AT2G14510, AT2G14520, AT2G14710, AT2G15170, AT2G15240, AT2G15270, AT2G15440, AT2G16050, AT2G16250, AT2G16270, AT2G16630, AT2G16730, AT2G16790, AT2G16800, AT2G16835, AT2G16960, AT2G16990, AT2G17000, AT2G17010, AT2G17020,
AT2G17030, AT2G17110, AT2G17140, AT2G17300, AT2G17540, AT2G17740, AT2G17960, AT2G18200, AT2G18560, AT2G18940, AT2G19050, AT2G19290, AT2G19420, AT2G19680, AT2G19850, AT2G20050, AT2G20060, AT2G20110, AT2G20142, AT2G20320, AT2G20560, AT2G20562, AT2G21237, AT2G21250, AT2G21360,
AT2G21725, AT2G21930, AT2G21980, AT2G21990, AT2G22241, AT2G22270, AT2G22420, AT2G22620, AT2G22650, AT2G22660, AT2G22690, AT2G22942, AT2G23020, AT2G23060, AT2G23400, AT2G23700, AT2G23755, AT2G23830, AT2G23960, AT2G24080, AT2G24310, AT2G24360, AT2G24580, AT2G24834, AT2G24970,
AT2G25010, AT2G25310, AT2G25409, AT2G25420, AT2G25520, AT2G25735, AT2G25737, AT2G25890, AT2G26050, AT2G26340, AT2G26380, AT2G26440, AT2G26450, AT2G27229, AT2G27430, AT2G27500, AT2G27580, AT2G27630, AT2G27770, AT2G28080, AT2G28315, AT2G28330, AT2G28490, AT2G28620, AT2G28680,
AT2G28710, AT2G29065, AT2G29370, AT2G29452, AT2G29830, AT2G30000, AT2G30020, AT2G30050, AT2G30190, AT2G30830, AT2G30930, AT2G30985, AT2G31010, AT2G31018, AT2G31215, AT2G31945, AT2G32340, AT2G32600, AT2G32710, AT2G32880, AT2G32885, AT2G32905, AT2G32910, AT2G33140, AT2G33255,
AT2G33490, AT2G33650, AT2G33705, AT2G33710, AT2G34000, AT2G34150, AT2G34186, AT2G34190, AT2G34820, AT2G35050, AT2G35208, AT2G35215, AT2G35840, AT2G36130, AT2G36480, AT2G36560, AT2G36810, AT2G37020, AT2G37110, AT2G37150, AT2G37195, AT2G37290, AT2G37600, AT2G37610, AT2G37750,
AT2G38450, AT2G38610, AT2G38640, AT2G38740, AT2G38870, AT2G38920, AT2G39300, AT2G39530, AT2G39865, AT2G39870, AT2G39950, AT2G40116, AT2G40205, AT2G40450, AT2G40460, AT2G40500, AT2G40510, AT2G40520, AT2G40860, AT2G41178, AT2G41190, AT2G41200, AT2G41225, AT2G41380, AT2G41410,
AT2G41451, AT2G41475, AT2G41480, AT2G41670, AT2G41750, AT2G41830, AT2G42110, AT2G42150, AT2G42180, AT2G42190, AT2G42730, AT2G42750, AT2G42900, AT2G42950, AT2G43090, AT2G43110, AT2G43240, AT2G43250, AT2G43261, AT2G43310, AT2G43440, AT2G43460, AT2G43870, AT2G43871, AT2G43890,
AT2G43930, AT2G44200, AT2G44280, AT2G44530, AT2G44670, AT2G45290, AT2G45300, AT2G45434, AT2G45590, AT2G45600, AT2G45610, AT2G45620, AT2G45695, AT2G45720, AT2G45780, AT2G46190, AT2G46200, AT2G46320, AT2G46375, AT2G46600, AT2G46940, AT2G47350, AT2G47550, AT2G47640, AT2G47740,
AT2G47790, AT2G47970, AT2G48000, AT3G01010, AT3G01015, AT3G01030, AT3G01185, AT3G01230, AT3G01430, AT3G01435, AT3G01516, AT3G01620, AT3G01630, AT3G01860, AT3G01980, AT3G02010, AT3G02160, AT3G02270, AT3G02420, AT3G02610, AT3G02640, AT3G02645, AT3G02650, AT3G02832, AT3G02840,
AT3G03000, AT3G03150, AT3G03160, AT3G03272, AT3G03610, AT3G03680, AT3G03773, AT3G03828, AT3G03920, AT3G04545, AT3G04750, AT3G04990, AT3G05130, AT3G05155, AT3G05300, AT3G05610, AT3G05640, AT3G05670, AT3G05741, AT3G05746, AT3G05910, AT3G06130, AT3G06220, AT3G06530, AT3G06630,
AT3G06665, AT3G06778, AT3G06970, AT3G06980, AT3G07170, AT3G07250, AT3G07260, AT3G07320, AT3G07450, AT3G07522, AT3G07620, AT3G07660, AT3G07670, AT3G07730, AT3G07950, AT3G08610, AT3G08620, AT3G08810, AT3G09080, AT3G09085, AT3G09120, AT3G09130, AT3G09320, AT3G09360, AT3G09405,
AT3G09440, AT3G09620, AT3G09630, AT3G09800, AT3G09980, AT3G10030, AT3G10080, AT3G10090, AT3G10116, AT3G10120, AT3G10260, AT3G10310, AT3G10415, AT3G10530, AT3G10770, AT3G10780, AT3G10810, AT3G10970, AT3G10974, AT3G11100, AT3G11180, AT3G11230, AT3G11310, AT3G11320, AT3G11930,
AT3G12100, AT3G12340, AT3G12502, AT3G12650, AT3G12860, AT3G12870, AT3G12880, AT3G12900, AT3G13226, AT3G13228, AT3G13277, AT3G13594, AT3G13630, AT3G13674, AT3G13930, AT3G13980, AT3G14430, AT3G14431, AT3G14600, AT3G14750, AT3G14760, AT3G14830, AT3G14960, AT3G15470, AT3G15518,
AT3G15548, AT3G15550, AT3G15830, AT3G15860, AT3G15870, AT3G15920, AT3G15930, AT3G16310, AT3G16600, AT3G16750, AT3G16760, AT3G16800, AT3G16880, AT3G17020, AT3G17080, AT3G17152, AT3G17160, AT3G17270, AT3G17350, AT3G17800, AT3G17998, AT3G18230, AT3G18291, AT3G18295, AT3G18510,
AT3G18773, AT3G18790, AT3G18950, AT3G19100, AT3G19184, AT3G19340, AT3G19370, AT3G19460, AT3G19610, AT3G19660, AT3G19663, AT3G19780, AT3G19850, AT3G20150, AT3G20170, AT3G20260, AT3G20270, AT3G20450, AT3G20800, AT3G20885, AT3G20890, AT3G21000, AT3G21300, AT3G21310, AT3G21490,
AT3G21590, AT3G21620, AT3G21710, AT3G21755, AT3G21910, AT3G22250, AT3G22345, AT3G22421, AT3G22540, AT3G22920, AT3G22968, AT3G22970, AT3G23060, AT3G23090, AT3G23245, AT3G23270, AT3G23360, AT3G23370, AT3G23880, AT3G23910, AT3G24068, AT3G24070, AT3G24216, AT3G24230, AT3G24490,
AT3G24535, AT3G24600, AT3G24610, AT3G24840, AT3G24850, AT3G25600, AT3G25810, AT3G25870, AT3G25880, AT3G25970, AT3G26000, AT3G26070, AT3G26445, AT3G26720, AT3G26750, AT3G26820, AT3G26910, AT3G27025, AT3G27050, AT3G27090, AT3G27210, AT3G27330, AT3G27340, AT3G27350, AT3G27540,
AT3G27570, AT3G27809, AT3G28216, AT3G28220, AT3G28280, AT3G28310, AT3G28370, AT3G28410, AT3G28450, AT3G28510, AT3G28580, AT3G28640, AT3G28960, AT3G29040, AT3G29190, AT3G29195, AT3G29260, AT3G29431, AT3G29644, AT3G29720, AT3G29970, AT3G30320, AT3G30845, AT3G31068, AT3G31430,
AT3G32036, AT3G32180, AT3G32896, AT3G32905, AT3G32940, AT3G42140, AT3G42148, AT3G42150, AT3G42560, AT3G42725, AT3G42850, AT3G43170, AT3G43270, AT3G43590, AT3G43833, AT3G43850, AT3G43960, AT3G44240, AT3G44450, AT3G44850, AT3G44870, AT3G45070, AT3G45093, AT3G45210, AT3G45248,
AT3G45638, AT3G45800, AT3G45880, AT3G46070, AT3G46280, AT3G46410, AT3G46610, AT3G46710, AT3G46770, AT3G46810, AT3G46840, AT3G46990, AT3G47150, AT3G47160, AT3G47190, AT3G47400, AT3G47410, AT3G48080, AT3G48140, AT3G48208, AT3G48210, AT3G48275, AT3G48420, AT3G48425, AT3G48490,
AT3G48570, AT3G48900, AT3G49115, AT3G49160, AT3G49370, AT3G50210, AT3G50230, AT3G50270, AT3G50350, AT3G50620, AT3G50650, AT3G50651, AT3G50685, AT3G50695, AT3G50730, AT3G50880, AT3G51070, AT3G51100, AT3G51140, AT3G51190, AT3G51230, AT3G51280, AT3G51290, AT3G51330, AT3G51340,
AT3G51440, AT3G51690, AT3G51930, AT3G51940, AT3G52030, AT3G52050, AT3G52110, AT3G52260, AT3G52460, AT3G52561, AT3G52670, AT3G52700, AT3G52860, AT3G52920, AT3G52960, AT3G53080, AT3G53235, AT3G53294, AT3G53380, AT3G53390, AT3G53490, AT3G53600, AT3G53860, AT3G53930, AT3G54310,
AT3G54470, AT3G54750, AT3G55252, AT3G55390, AT3G55646, AT3G55710, AT3G55795, AT3G55890, AT3G56320, AT3G56330, AT3G56730, AT3G56750, AT3G57030, AT3G57200, AT3G57680, AT3G57710, AT3G57720, AT3G57780, AT3G57840, AT3G57850, AT3G57890, AT3G58080, AT3G58110, AT3G58220, AT3G58280,
AT3G58290, AT3G58310, AT3G58320, AT3G58440, AT3G58450, AT3G58610, AT3G58700, AT3G58760, AT3G58800, AT3G58830, AT3G59052, AT3G59150, AT3G59300, AT3G59470, AT3G59660, AT3G59670, AT3G59740, AT3G59850, AT3G60150, AT3G60260, AT3G60320, AT3G60410, AT3G60490, AT3G60670, AT3G60680,
AT3G60770, AT3G60780, AT3G60790, AT3G60850, AT3G61118, AT3G61210, AT3G61480, AT3G61560, AT3G61723, AT3G61763, AT3G61770, AT3G61826, AT3G61827, AT3G61829, AT3G62000, AT3G62070, AT3G62080, AT3G62097, AT3G62110, AT3G62120, AT3G62220, AT3G62270, AT3G62560, AT3G62840, AT3G62850,
AT3G62860, AT3G62988, AT3G62990, AT3G63040, AT3G63270, AT4G00070, AT4G00130, AT4G00700, AT4G00893, AT4G00895, AT4G00905, AT4G00920, AT4G00940, AT4G00990, AT4G01090, AT4G01380, AT4G01780, AT4G01810, AT4G01960, AT4G02000, AT4G02110, AT4G02140, AT4G02170, AT4G02655, AT4G02760,
AT4G02800, AT4G02860, AT4G03010, AT4G03200, AT4G03260, AT4G03285, AT4G03290, AT4G03370, AT4G03827, AT4G04340, AT4G04404, AT4G04980, AT4G05090, AT4G05091, AT4G05136, AT4G05170, AT4G05240, AT4G05460, AT4G05475, AT4G06701, AT4G08035, AT4G08140, AT4G08210, AT4G08260, AT4G08330,
AT4G08345, AT4G08460, AT4G08874, AT4G08875, AT4G08876, AT4G09060, AT4G09120, AT4G09630, AT4G09860, AT4G10010, AT4G10060, AT4G10210, AT4G10370, AT4G10480, AT4G10490, AT4G10500, AT4G10507, AT4G10790, AT4G10845, AT4G10870, AT4G10955, AT4G11040, AT4G11100, AT4G11213, AT4G11216,
AT4G11910, AT4G12840, AT4G12850, AT4G12870, AT4G13070, AT4G13230, AT4G13370, AT4G13500, AT4G13690, AT4G13710, AT4G13790, AT4G14370, AT4G14600, AT4G14695, AT4G14805, AT4G14810, AT4G14815, AT4G14900, AT4G14930, AT4G15000, AT4G15140, AT4G15242, AT4G15700, AT4G16060, AT4G16141,
AT4G16695, AT4G16745, AT4G16765, AT4G17100, AT4G17670, AT4G17690, AT4G17713, AT4G17718, AT4G17840, AT4G18060, AT4G18070, AT4G18335, AT4G18425, AT4G18670, AT4G18850, AT4G18900, AT4G19130, AT4G19140, AT4G19150, AT4G19200, AT4G19250, AT4G19360, AT4G19520, AT4G19580, AT4G19630,
AT4G19645, AT4G19650, AT4G19740, AT4G19890, AT4G20480, AT4G20770, AT4G21213, AT4G21500, AT4G21570, AT4G21660, AT4G21745, AT4G21895, AT4G21920, AT4G21950, AT4G22120, AT4G22240, AT4G22250, AT4G22440, AT4G22485, AT4G22520, AT4G22592, AT4G22640, AT4G22770, AT4G22790, AT4G22820,
AT4G22860, AT4G22960, AT4G23090, AT4G23103, AT4G23360, AT4G23420, AT4G23470, AT4G23500, AT4G23540, AT4G23635, AT4G23680, AT4G23770, AT4G23882, AT4G24070, AT4G24170, AT4G24265, AT4G24780, AT4G24790, AT4G24840, AT4G25610, AT4G25707, AT4G26005, AT4G26010, AT4G26190, AT4G26310,
AT4G26670, AT4G27240, AT4G27640, AT4G27700, AT4G27875, AT4G27880, AT4G27900, AT4G28030, AT4G28230, AT4G28370, AT4G28405, AT4G28480, AT4G28550, AT4G28564, AT4G28570, AT4G28652, AT4G28780, AT4G28790, AT4G28870, AT4G28940, AT4G28990, AT4G29033, AT4G29035, AT4G29103, AT4G29400,
AT4G29440, AT4G29548, AT4G29550, AT4G29590, AT4G29600, AT4G29650, AT4G29700, AT4G29890, AT4G29960, AT4G29980, AT4G30090, AT4G30130, AT4G30240, AT4G30310, AT4G30680, AT4G30872, AT4G31570, AT4G31830, AT4G31895, AT4G32230, AT4G32240, AT4G32630, AT4G32780, AT4G32820, AT4G33080,
AT4G33390, AT4G33440, AT4G33500, AT4G33666, AT4G33730, AT4G34090, AT4G34320, AT4G34480, AT4G34730, AT4G34750, AT4G34760, AT4G34950, AT4G35380, AT4G35410, AT4G35510, AT4G35530, AT4G35725, AT4G35730, AT4G35750, AT4G35810, AT4G35980, AT4G36032, AT4G36140, AT4G36150, AT4G36170,
AT4G36197, AT4G36210, AT4G36470, AT4G36515, AT4G36520, AT4G36635, AT4G36640, AT4G36790, AT4G36820, AT4G36925, AT4G37022, AT4G37130, AT4G37210, AT4G37380, AT4G37445, AT4G37710, AT4G37880, AT4G38140, AT4G38200, AT4G38350, AT4G38710, AT4G38730, AT4G38932, AT4G38940, AT4G39060,
AT4G39170, AT4G39320, AT4G39420, AT4G39560, AT4G39672, AT4G39753, AT4G39790, AT4G39986, AT4G40040, AT4G40042, AT5G01030, AT5G01130, AT5G01230, AT5G01380, AT5G01542, AT5G01780, AT5G01860, AT5G02090, AT5G02530, AT5G02540, AT5G02570, AT5G02700, AT5G02710, AT5G02720, AT5G02730,
AT5G02740, AT5G02950, AT5G03100, AT5G03110, AT5G03220, AT5G03230, AT5G03330, AT5G03350, AT5G03370, AT5G03400, AT5G03406, AT5G03810, AT5G03920, AT5G03944, AT5G04000, AT5G04045, AT5G04160, AT5G04170, AT5G04238, AT5G04350, AT5G04670, AT5G04690, AT5G04830, AT5G05250, AT5G05330,
AT5G05350, AT5G05598, AT5G05600, AT5G05800, AT5G05820, AT5G05830, AT5G05985, AT5G06220, AT5G06400, AT5G06610, AT5G07152, AT5G07260, AT5G07310, AT5G07980, AT5G08055, AT5G08230, AT5G08500, AT5G08750, AT5G09443, AT5G09450, AT5G09480, AT5G09560, AT5G10120, AT5G10290, AT5G10460,
AT5G10580, AT5G10960, AT5G11010, AT5G11550, AT5G11600, AT5G11620, AT5G11880, AT5G11930, AT5G11960, AT5G12110, AT5G12280, AT5G12850, AT5G13100, AT5G13380, AT5G13590, AT5G13600, AT5G13920, AT5G14330, AT5G14430, AT5G14450, AT5G14480, AT5G14700, AT5G14720, AT5G14850, AT5G14860,
AT5G14990, AT5G15030, AT5G15175, AT5G15320, AT5G15360, AT5G15400, AT5G15500, AT5G15510, AT5G15570, AT5G15610, AT5G16110, AT5G16250, AT5G16330, AT5G16360, AT5G16453, AT5G16650, AT5G17090, AT5G17570, AT5G17720, AT5G17795, AT5G17970, AT5G18030, AT5G18230, AT5G18245, AT5G18310,
AT5G18362, AT5G18550, AT5G18940, AT5G18990, AT5G19050, AT5G19120, AT5G19221, AT5G19270, AT5G19480, AT5G19510, AT5G19570, AT5G19875, AT5G19880, AT5G19900, AT5G20030, AT5G20225, AT5G20790, AT5G21950, AT5G21970, AT5G22050, AT5G22070, AT5G22390, AT5G22600, AT5G23027, AT5G23360,
AT5G23430, AT5G23550, AT5G23600, AT5G23750, AT5G23820, AT5G23900, AT5G23903, AT5G24080, AT5G24210, AT5G24240, AT5G24352, AT5G24390, AT5G24430, AT5G24460, AT5G24570, AT5G24680, AT5G24810, AT5G24820, AT5G25100, AT5G25230, AT5G25400, AT5G25422, AT5G25425, AT5G25475, AT5G25550,
AT5G25590, AT5G25860, AT5G26050, AT5G26060, AT5G26070, AT5G26090, AT5G26130, AT5G26250, AT5G26600, AT5G26717, AT5G27290, AT5G27300, AT5G27370, AT5G27390, AT5G27400, AT5G27410, AT5G27550, AT5G27560, AT5G27800, AT5G27950, AT5G28150, AT5G28750, AT5G28781, AT5G28910, AT5G33406,
AT5G34780, AT5G34829, AT5G35170, AT5G35580, AT5G35631, AT5G35640, AT5G36240, AT5G36900, AT5G36930, AT5G37010, AT5G37130, AT5G37230, AT5G37310, AT5G37380, AT5G37460, AT5G37790, AT5G37840, AT5G38040, AT5G38160, AT5G38170, AT5G38250, AT5G38270, AT5G38350, AT5G38400, AT5G38510,
AT5G38520, AT5G38540, AT5G38570, AT5G38610, AT5G38700, AT5G38710, AT5G38830, AT5G39000, AT5G39380, AT5G39450, AT5G39520, AT5G39960, AT5G40020, AT5G40275, AT5G40450, AT5G40470, AT5G40490, AT5G40690, AT5G40700, AT5G40710, AT5G40880, AT5G40900, AT5G41110, AT5G41140, AT5G41350,
AT5G41401, AT5G41450, AT5G41490, AT5G41550, AT5G41850, AT5G41860, AT5G41900, AT5G42110, AT5G42200, AT5G42360, AT5G42370, AT5G42430, AT5G42440, AT5G42450, AT5G42500, AT5G42560, AT5G42570, AT5G42660, AT5G42760, AT5G42825, AT5G42880, AT5G43240, AT5G43245, AT5G43260, AT5G43390,
AT5G43660, AT5G43670, AT5G43830, AT5G43930, AT5G44040, AT5G44050, AT5G44345, AT5G44375, AT5G44470, AT5G44572, AT5G44574, AT5G44720, AT5G44980, AT5G44990, AT5G45350, AT5G45469, AT5G45472, AT5G45530, AT5G45573, AT5G45650, AT5G45690, AT5G45700, AT5G45840, AT5G45910, AT5G45920,
AT5G45973, AT5G46020, AT5G46060, AT5G46090, AT5G46115, AT5G46220, AT5G46270, AT5G46680, AT5G46810, AT5G46870, AT5G46874, AT5G47060, AT5G47090, AT5G47160, AT5G47180, AT5G47310, AT5G47440, AT5G47540, AT5G47930, AT5G48190, AT5G48290, AT5G48350, AT5G48430, AT5G48460, AT5G48480,
AT5G48510, AT5G48530, AT5G48560, AT5G48655, AT5G48990, AT5G49015, AT5G49200, AT5G49210, AT5G49215, AT5G49380, AT5G49665, AT5G49800, AT5G50090, AT5G50100, AT5G50170, AT5G50290, AT5G50335, AT5G50760, AT5G50860, AT5G50880, AT5G50890, AT5G51180, AT5G51250, AT5G51570, AT5G52150,
AT5G52530, AT5G52540, AT5G52550, AT5G52552, AT5G52660, AT5G52670, AT5G52720, AT5G52770, AT5G52790, AT5G53100, AT5G53240, AT5G53260, AT5G53270, AT5G53310, AT5G53570, AT5G53592, AT5G54000, AT5G54062, AT5G54067, AT5G54130, AT5G54360, AT5G54400, AT5G54520, AT5G54540, AT5G54970,
AT5G55050, AT5G55131, AT5G55140, AT5G55360, AT5G55410, AT5G55520, AT5G55660, AT5G55780, AT5G55830, AT5G55893, AT5G56075, AT5G56120, AT5G56260, AT5G56325, AT5G56480, AT5G56560, AT5G56865, AT5G57230, AT5G57300, AT5G57480, AT5G57910, AT5G58400, AT5G58450, AT5G58680, AT5G58787,
AT5G58980, AT5G59330, AT5G59360, AT5G59460, AT5G59470, AT5G59700, AT5G59790, AT5G59970, AT5G59990, AT5G60000, AT5G60010, AT5G60070, AT5G60350, AT5G60380, AT5G60580, AT5G60800, AT5G60930, AT5G60940, AT5G60964, AT5G60966, AT5G61180, AT5G61260, AT5G61470, AT5G61490, AT5G61620,
AT5G62130, AT5G62370, AT5G62580, AT5G62730, AT5G62865, AT5G63135, AT5G63170, AT5G63180, AT5G63240, AT5G63270, AT5G63280, AT5G64100, AT5G64230, AT5G64380, AT5G64401, AT5G64540, AT5G64541, AT5G64550, AT5G64552, AT5G64600, AT5G64730, AT5G64850, AT5G65166, AT5G65180, AT5G65300,
AT5G65340, AT5G65575, AT5G65609, AT5G65820, AT5G65900, AT5G66050, AT5G66052, AT5G66550, AT5G66607, AT5G66650, AT5G66770, AT5G66790, AT5G66890, AT5G66970, AT5G67090, AT5G67170, AT5G67200, AT5G67340, AT5G67488, AT5G67550, AtCDC48B, ATCHX5, ATCHX7, ATCS, ATCTH,
ATE2F2, ATG12A, ATG2, ATG8G, ATHXK4, ATK2, ATMAP4K ALPHA1, ATMDAR2, ATN, ATOZI1, AtPOT1a, ATS3, ATSAC1B, ATSPO11-1, AtSPO22, ATXRCC1, AUG4, AUR1, AUR2, AUX1, AVA-P4, AXL, B160, BAK1, BAM1,
BAP2, BARD1, BARS1, BAS1, BBX26, BCAT3, BCB, BEH2, BEN1, BGAL11, BGAL3, BGAL8, BGLU1, BGLU15, BGLU29, BGLU3, BGLU42, BGLU43, BGLU9, bHLH071, BIK1, BIM2, BIO1, BOA, BON3,
BOP2, BOU, BPS1, BRG1, BRG2, BRX-LIKE3, BST1, BT4, BTI2, BTI3, BZIP49, BZO2H1, CAB2, CAD5, CAF1b, CALS1, CAM4, CAM6, CAT6, CAT7, CCD7, CDA1, CDC20.1, CDC20.2, CDC20.5,
CDC27a, CDPK2, CDT1B, CEP1, CER9, CFM3B, CGA1, CHIL, CHR11, CHR5, CHX15, CHX20, CHX23, CHX25, CHX9, CIPK13, CIPK15, CIPK18, CIPK23, CIPK25, CIPK26, CIPK9, CK1, CKB4, ckl12,
CKX7, CLE10, CLE17, CLE18, CLE9, CLPS5, CLV1, CLV2, CM3, CML30, CML38, CML42, CML43, CNGC10, CNGC7, CNGC9, COAD, COBL11, COBL2, COBL5, COR15B, CORI3, CP1, CP31B, CPK16,
CPK20, CPK4, CPL1, CPL5, CPT, CRCK2, CRD1, CRF10, CRF2, CRF6, CRF9, CRH1, CRK18, CRK19, CRK24, CRK3, CRK32, CRK5, CRK6, CRLK1, CRP4, CRS1, CRT1a, CRTISO, CSDP1,
CSK, CSLB01, CSLC6, CSLD5, CSTF64, CSY2, CSY5, CUL3, CXE18, CYCA1;2, CYCA2;1, CYCB2;3, CYCD1;1, CYCD3;3, CYCD5;1, CYCD6;1, CYCP3;2, CYP59, CYP705A21, CYP705A24, CYP709B2, CYP709B3, CYP711A1, CYP716A2, CYP71A18,
CYP71A23, CYP71A24, CYP71B10, CYP71B14, CYP71B34, CYP72A9, CYP72C1, CYP76C3, CYP76G1, CYP77A9, CYP78A6, CYP78A9, CYP79B2, CYP81D4, CYP81D6, CYP81D7, CYP81F3, CYP81K2, CYP86A1, CYP86A8, CYP86C3, CYP88A3, CYP94D2, CYP96A14P, CYP96A15,
CYSA, CYT1, DA1, DAF1, DAN1, DAR7, DAU1, DAU2, DAW1, DAZ3, DDF1, DEAR3, DEG3, DEG6, DELTA-OAT, DELTA-VPE, DET2, DFL1, DGK3, DGL, DGL1, DHDPS2, DHS2, DIR5, DJ1F,
DL1B, DML1, DML2, DMP2, DMP7, DMS11, DOF6, DOT3, DPBF2, DPMS3, DRB2, DREB2B, DREB2C, DRP5A, DTX35, DUF2, DUR, DWA2, E12A11, E13L3, E2F1, E2F3, EB1B, EBP, EC1.1,
EC1.5, ECHIA, ECT10, EDA12, EDA32, EDA36, EDA5, EDL2, EGY1, EHD1, EIF4A1, EIF4E, EIN2, EIN4, EIR1, ELF4-L3, ELF6, ELF7, ELF9, ELP1, EM1, EMB1080, emb1211, emb1644, EMB2261,
EMB2279, EMB2369, EMB2654, emb2731, EMB2754, EMB2786, EMB3003, EMB3006, EMB3012, EMB93, EMS1, ENODL10, ENODL11, ENODL12, ENODL14, ENODL15, ENODL22, ENODL3, ENODL4, ENODL7, EPS1, ERCC1, ERD10, ERD14, ERF11,
ERG28, ERL1, ESE2, ESP, ETG1, ETP1, EXL4, EXO70G1, EXP3, EXPA12, EXPA4, EXPB1, EXPB2, EXT6, F3H, FAD6, FAS2, FBS4, FED A, FH4, FHY1, FIE, FIP1, FIP2, FIS2,
FKF1, FLA12, FLA3, FLDH, FLP1, FMO GS-OX1, FMO GS-OX3, FMO GS-OX4, FOP1, FRD3, FRO1, FRS9, ftsh7, FUS3, FXG1, G4, GA20OX3, GAF1, GALT1, GAMMA-ADAPTIN 1, GAMT2, GAPC1, GAS41, GASA2, GATL10,
GC4, GDCH, GDH3, GDU5, GEX3, GGH3, GGT2, GH3.3, GH9B13, GH9B8, GH9C3, GLC, GLCAK, GLDP2, GLN1.3, GLR1.1, GLR1.4, GLR5, GLTP1, GLTP3, GLU1, GLX1, GLX2-1, GolS3, GONST5,
GPAT3, GPDHp, GPT2, GR1, GRF2, GRF4, GRF6, GRH1, GRP14, GRP23, GRP2B, GSA1, GSK1, GSL1, GSL10, GSTF3, GSTF6, GSTF7, GSTU10, GSTU18, GSTU28, GSTU5, GT18, GTB1, GTC2,
GTE7, GTE8, GulLO4, GXM3, GYRB2, HAC5, HB-7, HB17, HB18, HB25, HB26, HBT, HCF164, HD1, HD2B, HD2C, HDG1, hemb2, HERK1, HEXO2, HHP3, HIP1, HIPL2, HIPP21, HIR1,
HKL1, HLS1, HMA3, HMG1, HPT1, HSA32, HSFA9, HSL2, HSP101, HSP17.6II, Hsp70-2, HSPRO2, HTA2, HTA7, HVA22B, HVA22G, HVA22H, HYR1, IAA2, IAA33, IAA6, ICK1, ICK5, ICR1, ICU2,
IDD2, IDD5, IDH-VI, IDH2, IGPD, ILL6, ILR3, IMD1, IMK2, IMPA-5, INT2, IPS1, iqd15, IQD26, Iqd4, IQD7, IREG3, IRT3, IRX15-L, ISPD, ISU2, JAL23, JAL31, JASON, JLO,
JMJ14, JMJ18, JP630, KCS13, KCS18, KEA3, KING1, KP1, KRP2, KRP6, KTF1, KUP11, LAC11, LACS8, LAP2, LAZ1, LBD18, LBD2, LBD40, LBD42, LCB1, LCD, LCR, LCR16, LCR38,
LCR55, LCR56, LCR61, LCR68, LCR69, LCR7, LCR76, LDL2, LDL3, LEC1, LGT5, LHB1B1, LHCB2.1, LHCB4.3, LIG1, LIG6, LIP2, LPAT2, LPP4, LQY1, LrgB, LSF1, LSH10, LSH2, LSM3B,
LSU4, LTL1, LUL3, LUT1, LYK5, MAD2, MAF1, MAKR4, MAP1B, MAP65-4, MAP70-2, MAPKKK17, MAPR4, MBD4, MBD5, MBD8, MBP1, MBP2, MBR2, MC5, MCA2, MCCA, MCM4, MCM9, MCT1,
MEB2, MED31, MED8, MEE9, MES16, MES17, MES5, MGH3, MGL, MGP3, MIF1, MIF3, Mik, MIM, MIPS1, MIPS2, MIR156g, MIR157b, MIR165b, MIR170, MIR171c, MIR394a, MIR395a, MIR395b, MIR399f,
MIR404, MIR405b, MIR416, MIR776, MIR827, MIR831, MIR837, MIR839, MIR866, MKK7, MKK8, MLO14, MLO15, MLO3, MLP-300B, MLP168, MLP31, MLP328, MLP329, MMD1, MMH-1, MOD1, MORF9, MPK11, MPK3,
MPL1, MPPalpha, MSL2, MSS3, MT1A, MTO1, MUB4, MUR3, MUS81, MYB109, MYB117, MYB12, MYB25, MYB3, MYB30, MYB3R2, MYB51, MYB52, MYB6, MYB64, MYB70, MYB73, MYB77, MYB85, MYB86,
MYB90, MYBR1, MYC3, NAC001, NAC024, NAC074, NAC076, NAC102, NAK, NAKR2, NAKR3, NAMT1, NAP12, NAP1;2, NAS1, NAS2, NAT7, NAT8, NDC1, NDF5, NDPK1, NEDD1, NEF1, NEK4, NET1D,
NET2C, NET4A, NF-YA4, NF-YB6, NF-YC2, NF-YC5, NFU1, NFU3, NFU5, NHL2, NHO1, NHX3, NHX8, NIA1, NIMIN-2, NMNAT, NOI, NOXY2, NPG1, NPSN12, NQR, NRAMP4, NRAMP5, NRPA2, NRPB1,
NRPD7, NRT1.7, NRT1.9, NRT2.7, NSP5, NTL8, OFP8, OLI2, OPS, OPT1, OPT2, OPT8, ORP1A, OTP43, OTP80, OTP87, OVA5, OZF2, PAB5, PAB7, PAH2, PAL1, PAO3, PAO4, PAP17,
PAP24, PAPS3, PBCP, PBP1, PCK1, PCS2, PDCB4, PDCB5, PDE329, PDE338, PDF2, PDF2.1, PDF2.5, PDH-E1 ALPHA, PDH-E1 BETA, PDIL5-2, PDV1, PEI1, PEP7, PEPR1, PER4, PERK12, PERK5, PERK9, PETE1,
PEX19-2, PFA-DSP1, PFI, PFK7, PG2, PGAZAT, PGM2, PGSIP1, PGSIP7, PHB3, PHB5, PHO2, Phox4, PHR2, PHT4;1, PHT4;6, PHV, PHYLLO, PI-4KBETA2, PI4K GAMMA 1, PID, PIMT1, PIP1;4, PIPK11, PKR2,
PKS2, PLDALPHA1, PLDALPHA3, PLDDELTA, PLDGAMMA1, PLE, PLL1, PLP4, PLPB, PMI15, PMM, PMP22, PMT2, PNC1, PNM1, PnsB2, PnsB4, PnsL3, POLA2, POP1, PP2-A11, PP2-A12, PP2-A8, PP2A-2, PP2C74,
PPa2, PPa3, PPa5, PPI2, pPLAIIIbeta, PR4, PROPEP6, PRP40A, PRR3, PRR5, PRS, PRSL1, PS1, PS2, PSAT1, PSRP3/2, PSS1, PSY1, PTB1, PTB2, PTI1-4, PTR4, PTR5, PUB17, PUB29,
PUB49, PUM18, PUM2, PUP7, PUR7, PUX4, PWP2, PYD1, PYL1, PYL10, PYL11, PyrD, QSOX1, QUA3, QWRF6, RAB28, RABC2A, RABE1b, RABH1e, RAC3, RAD23A, RALFL12, RALFL18, RALFL7, RAN2,
RBCS1A, RbcX1, RBL1, RBL2, RBP1, RBP47C', RCD1, RCF3, RCI2A, RCI3, RCY1, RECQI1, REM1, RGF2, RGF4, RGF9, RGL1, RGLG4, RGP1, RGP2, RGP3, RHA3B, RHC1A, RID3, RIP2,
RKD1, RKD2, RKD3, RKF3, RKL1, RLK, RLK902, RLM1, RLP14, RLP23, RLP33, RLP34, RLP44, RMA1, RNS1, RNS3, ROC1, ROC2, ROPGEF2, ROPGEF3, ROPGEF6, RPA, RPB5E, RPK1, RPN1B,
RPS2, RPS4, RR12, RRP41, RRS1, RS2Z32, RST1, RSW10, RTE1, RTFL22, RUS4, RVE8, SAC3A, SAC9, SAG21, SAH7, SAUR21, SBE2.2, SBH2, SBP1, SBPASE, SBT4.13, SBTI1.1, SCAMP4, SCAR4,
SCL8, SCN1, SCPL49, SCPL51, SCRL19, SCRL26, SD1-29, SDC, SDG35, SDG4, SDR5, SEC10, SEC14, SEC15B, SEN2, SESA2, SFH3, SFP1, SGS3, SHA1, SHM4, SHM7, SIB2, SIP3, SIP4,
SIS3, SK 11, SK12, SK5, SKdZeta, SKIP2, SKIP4, SKIP5, SKL1, SKP2B, sks17, sks8, SLG1, SLOMO, SLP2, SLY2, SmD3, SMO1-2, SMP2, SNL6, SNRK2.5, SOL1, SON1, SOS2, SOT7,
SOUL-1, SPD1, SPH1, SPL, SPL12, SPP, SPS1, SPS3F, SRD2, SRF3, SRF5, SRG1, SRO2, SS1, SS2, SSE1, SSL4, SSN2, STI, STP12, STP6, STS, SUC9, SULTR3;1, SUMO3,
SUN1, SUVH1, SUVH3, SVL2, SVL4, SWC2, SWEET12, SWEET14, SWEET8, SWN, SYN2, SYP111, SYP131, SYP61, SYTB, TADA, TAF11, TBL20, TBL22, TBL26, TBL41, TBL45, TCP20, TCP3, TCX2,
TDP1, TES, TET11, TET12, TET14, TET4, TET7, TET9, TFL2, TGA1, TGA9, THA1, TI1, TIC110, TIC55-II, TIF3B1, TIF3H1, TIFY10B, TIP5;1, TL29, TOPII, TOR1, TPPG, TPX2, TRB1,
TRFL9, TRIP-1, TRM12, TRM18, TRM5, TRM8, TRP1, TRX5, TRZ1, TSB2, TT10, TT2, TT4, TTA1, TTL, TTL2, TTL4, TTN7, TUA2, TUA6, TUB1, TUB4, TUB8, TYRDC, U2.7,
UBC10, UBC12, UBC16, UBC19, UBC22, UBC27, UBC29, UBC31, UBC5, UBP11, UBP1B, UBP2, UBQ10, UCN, UCP3, UF3GT, UGE5, UGT71B1, UGT71C4, UGT73B2, UGT78D1, UGT84A2, UGT84A3, UGT84B1, UKL3,
ULT2, UMAMIT20, UMAMIT21, UMAMIT27, UMAMIT33, UMAMIT36, UMAMIT44, UMAMIT8, UNE18, UNE2, UNE7, UNE9, UPS2, URE, URH2, USP, UTR2, UTr7, UVI4-LIKE, UVR8, VAP27-1, VAR3, VEL1, VHA-E3, VHP2;2,
VIM1, VIP2, VLN2, VLN4, VLN5, VP2, VPS2.2, VPS37-1, VSP2, VTE1, VTE5, WAKL1, WAT1, WDR55, WDR5b, WIT2, WNK7, WOX11, WOX13, WPP2, WRI1, WRKY35, WRKY39, WRKY75, WSIP2,
XBAT35, XCT, XND1, XPB2, XPL1, XRI1, XTH11, XTH26, XTH9, YKT61, YSL4, YSL5, YSL6, ZAR1, ZAT6, ZCF37, ZF3, ZFHD1
